Impaired left ventricular function
Homo sapiens, Enrichr library DisGeNET

Set type: genes associated with a disease
Resource: https://www.disgenet.org

Genes (21):
- APOB (apolipoprotein B)
- TGFBR2 (transforming growth factor beta receptor 2)
- ABCG8 (ATP binding cassette subfamily G member 8)
- ABCG5 (ATP binding cassette subfamily G member 5)
- LDLRAP1 (low density lipoprotein receptor adaptor protein 1)
- LOX (lysyl oxidase)
- FKRP (fukutin related protein)
- PCSK9 (proprotein convertase subtilisin/kexin type 9)
- MYLK (myosin light chain kinase)
- MFAP5 (microfibril associated protein 5)
- FOXE3 (forkhead box E3)
- MYH11 (myosin heavy chain 11)
- FBN1 (fibrillin 1)
- TGFBR1 (transforming growth factor beta receptor 1)
- ELN (elastin)
- TGFB2 (transforming growth factor beta 2)
- TGFB3 (transforming growth factor beta 3)
- PRKG1 (protein kinase cGMP-dependent 1)
- SMAD3 (SMAD family member 3)
- ACTA2 (actin alpha 2, smooth muscle)
- LDLR (low density lipoprotein receptor)
